Organism: Homo sapiens
Source: Enrichr library Reactome Pathways 2024
Set type: genes taking part in a curated pathway
Resource: https://reactome.org/download-data

Genes (9):
- CCNB1 (cyclin B1)
- CDK1 (cyclin dependent kinase 1)
- MCM8 (minichromosome maintenance 8 homologous recombination repair factor)
- ORC1 (origin recognition complex subunit 1)
- ORC2 (origin recognition complex subunit 2)
- ORC3 (origin recognition complex subunit 3)
- ORC4 (origin recognition complex subunit 4)
- ORC5 (origin recognition complex subunit 5)
- ORC6 (origin recognition complex subunit 6)

Set: E2F-enabled Inhibition Of Pre-Replication Complex Formation
